Organism: Homo sapiens
Source: GenCC gene-disease validity submissions

Genes (1):
- KCNE2 (potassium voltage-gated channel subfamily E regulatory subunit 2): limited (autosomal dominant, Labcorp Genetics (formerly Invitae)) PMID:16754665 PMID:19862833; supportive (autosomal dominant, Orphanet) PMID:20301308 PMID:24093767

Disease: long QT syndrome 6
Identifier: MONDO:0013370
